Organism: Mus musculus
Source: Gene Ontology annotations
Aspect: biological process
Evidence codes: IBA biological aspect of ancestor; IEA electronic annotation; IMP mutant phenotype; ISO sequence orthology; ISS sequence or structural similarity

Genes annotated directly (37):
- Armc2 (armadillo repeat containing 2): involved in, IMP PMID:30686508; IBA; IEA; ISO
- Bbof1 (basal body orientation factor 1): involved in, IMP PMID:37198331
- Bbs2 (Bardet-Biedl syndrome 2): acts upstream of or within, IMP (occurs in spermatid; occurs in testis) PMID:15539463
- Ccdc146 (coiled-coil domain containing 146): involved in, IMP PMID:38038747
- Cep131 (centrosomal protein 131): acts upstream of or within, IMP (occurs in testis) PMID:24415959; IMP (occurs in cauda epididymis) PMID:24415959 | involved in, IBA
- Cfap157 (cilia and flagella associated protein 157): involved in, IMP PMID:27965440; IBA
- Cfap20 (cilia and flagella associated protein 20): involved in, IBA
- Cfap206 (cilia and flagella associated protein 206): involved in, IMP PMID:32376681; ISS; IBA; IEA; 1 more
- Cfap43 (cilia and flagella associated protein 43): acts upstream of or within, IMP (occurs in sperm) PMID:29522859; IMP (occurs in flagellated sperm cell) PMID:31884020 | involved in, IMP PMID:28552195; IMP PMID:29449551; IBA; IEA; 1 more
- Cfap44 (cilia and flagella associated protein 44): acts upstream of or within, IMP (occurs in sperm) PMID:29522859 | involved in, IMP PMID:28552195; IMP PMID:29449551; IBA; IEA; 1 more
- Cfap47 (cilia and flagella associated protein 47): involved in, IMP PMID:33472045; IBA; ISO
- Cfap58 (cilia and flagella associated protein 58): acts upstream of or within, IMP (occurs in sperm) PMID:32791035 | involved in, IEA
- Cfap65 (cilia and flagella associated protein 65): involved in, IMP PMID:31571197; IBA
- Cfap69 (cilia and flagella associated protein 69): acts upstream of or within, IMP PMID:30415212; ISO
- Cfap97d1 (CFAP97 domain containing 1): involved in, IMP PMID:32785227; IBA
- Dnah1 (dynein, axonemal, heavy chain 1): involved in, IEA; ISO
- Dnah12 (dynein, axonemal, heavy chain 12): involved in, IMP PMID:40146200; IEA; ISO
- Dnah3 (dynein, axonemal, heavy chain 3): involved in, IMP PMID:38312775; IEA; ISO
- Drc7 (dynein regulatory complex subunit 7): involved in, IMP PMID:31961863
- Fsip2 (fibrous sheath-interacting protein 2): acts upstream of or within positive effect, ISO
- Ift88 (intraflagellar transport 88): acts upstream of or within, IMP (occurs in spermatid) PMID:21337470
- Iqcg (IQ motif containing G): involved in, IMP PMID:24849454; IBA
- Meig1 (meiosis expressed gene 1): acts upstream of or within, IMP (occurs in spermatid) PMID:23258628 | involved in, IBA
- Mns1 (meiosis-specific nuclear structural protein 1): involved in, IMP PMID:22396656
- Neurl1a (neuralized E3 ubiquitin protein ligase 1A): acts upstream of or within, IMP PMID:11585928
- Pdcl2 (phosducin-like 2): acts upstream of or within, IMP (occurs in male germ cell; occurs in testis) PMID:36278277
- Pla2g3 (phospholipase A2, group III): acts upstream of or within, IMP (occurs in spermatid) PMID:20424323
- Spag16 (sperm associated antigen 16): acts upstream of or within, IMP (occurs in testis) PMID:15328412
- Spag6l (sperm associated antigen 6-like): acts upstream of or within, IMP (occurs in sperm) PMID:12391165
- Spef2 (sperm flagellar 2): acts upstream of or within, IMP (occurs in spermatid) PMID:21715716 | involved in, ISS; IBA; ISO
- Tbc1d21 (TBC1 domain family, member 21): involved in, IMP PMID:32976492
- Tpgs1 (tubulin polyglutamylase complex subunit 1): acts upstream of or within, IMP PMID:12242242 | involved in, IBA
- Ttc12 (tetratricopeptide repeat domain 12): involved in, ISS; IBA; IEA; ISO
- Ttll1 (tubulin tyrosine ligase-like 1): acts upstream of or within, IMP (occurs in sperm) PMID:20442420; IMP (occurs in sperm) PMID:20498047 | involved in, IBA
- Ttll5 (tubulin tyrosine ligase-like family, member 5): acts upstream of or within, IMP PMID:23558686 | involved in, IBA
- Ube2b (ubiquitin-conjugating enzyme E2B): acts upstream of or within, IMP PMID:12672659
- Zmynd12 (zinc finger, MYND domain containing 12): involved in, IEA; ISO

GO term: sperm axoneme assembly
The assembly and organization of the sperm flagellar axoneme, the bundle of microtubules and associated proteins that forms the core of the eukaryotic sperm flagellum, and is responsible for movement.
Identifier: GO:0007288
Parent terms: is a developmental process involved in reproduction; is a axoneme assembly; part of sperm flagellum assembly
